# KEGG_UBIQUITIN_MEDIATED_PROTEOLYSIS

Organism: Homo sapiens
Source: MSigDB 2026.2.Hs, KEGG legacy pathways

Ubiquitin mediated proteolysis. Protein ubiquitination plays an important role in eukaryotic cellular processes. It mainly functions as a signal for 26S proteasome dependent protein degradation. The addition of ubiquitin to proteins being degraded is performed by a reaction cascade consisting of three enzymes, named E1 (ubiquitin activating enzyme), E2 (ubiquitin conjugating enzyme), and E3 (ubiquitin ligase). Each E3 has specificity to its substrate, or proteins to be targeted by ubiquitination. Many E3s are discovered in eukaryotes and they are classified into four types: HECT type, U-box type, single RING-finger type, and multi-subunit RING-finger type. Multi-subunit RING-finger E3s are exemplified by cullin-Rbx E3s and APC/C. They consist of a RING-finger-containing subunit (RBX1 or RBX2) that functions to bind E2s, a scaffold-like cullin molecule, adaptor proteins, and a target recognizing subunit that binds substrates.

Members (135):
- HERC2 (HECT and RLD domain containing E3 ubiquitin protein ligase 2)
- STUB1 (STIP1 homology and U-box containing protein 1)
- ANAPC2 (anaphase promoting complex subunit 2)
- ANAPC5 (anaphase promoting complex subunit 5)
- RNF7 (ring finger protein 7)
- DET1 (DET1 partner of COP1 E3 ubiquitin ligase)
- PIAS2 (protein inhibitor of activated STAT 2)
- CUL4B (cullin 4B)
- ERCC8 (ERCC excision repair 8, CSA ubiquitin ligase complex subunit)
- UBE2G1 (ubiquitin conjugating enzyme E2 G1)
- NEDD4 (NEDD4 E3 ubiquitin protein ligase)
- UBE2E1 (ubiquitin conjugating enzyme E2 E1)
- HUWE1 (HECT, UBA and WWE domain containing E3 ubiquitin protein ligase 1)
- UBE2J2 (ubiquitin conjugating enzyme E2 J2)
- ANAPC7 (anaphase promoting complex subunit 7)
- UBE2QL1 (ubiquitin conjugating enzyme E2 QL1)
- CDC20 (cell division cycle 20)
- UBE2M (ubiquitin conjugating enzyme E2 M)
- UBE2R2 (ubiquitin conjugating enzyme E2 R2)
- UBE2L3 (ubiquitin conjugating enzyme E2 L3)
- NEDD4L (NEDD4 like E3 ubiquitin protein ligase)
- KEAP1 (kelch like ECH associated protein 1)
- NHLRC1 (NHL repeat containing E3 ubiquitin protein ligase 1)
- UBE2K (ubiquitin conjugating enzyme E2 K)
- MDM2 (MDM2 proto-oncogene)
- PRPF19 (pre-mRNA processing factor 19)
- KLHL9 (kelch like family member 9)
- SAE1 (SUMO1 activating enzyme subunit 1)
- UBE2D3 (ubiquitin conjugating enzyme E2 D3)
- SMURF2 (SMAD specific E3 ubiquitin protein ligase 2)
- PIAS1 (protein inhibitor of activated STAT 1)
- UBE3A (ubiquitin protein ligase E3A)
- FBXO2 (F-box protein 2)
- ANAPC11 (anaphase promoting complex subunit 11)
- BIRC2 (baculoviral IAP repeat containing 2)
- CDC16 (cell division cycle 16)
- PPIL2 (peptidylprolyl isomerase like 2)
- UBE2Q2 (ubiquitin conjugating enzyme E2 Q2)
- MID1 (midline 1)
- HERC4 (HECT and RLD domain containing E3 ubiquitin protein ligase 4)
- UBA6 (ubiquitin like modifier activating enzyme 6)
- UBE2D2 (ubiquitin conjugating enzyme E2 D2)
- UBE2J1 (ubiquitin conjugating enzyme E2 J1)
- UBA2 (ubiquitin like modifier activating enzyme 2)
- MAP3K1 (mitogen-activated protein kinase kinase kinase 1)
- CUL4A (cullin 4A)
- CDC27 (cell division cycle 27)
- UBE2E3 (ubiquitin conjugating enzyme E2 E3)
- UBE2Q1 (ubiquitin conjugating enzyme E2 Q1)
- ANAPC1 (anaphase promoting complex subunit 1)
- UBE2B (ubiquitin conjugating enzyme E2 B)
- UBE2D4 (ubiquitin conjugating enzyme E2 D4)
- COP1 (COP1 E3 ubiquitin ligase)
- ANAPC4 (anaphase promoting complex subunit 4)
- CUL2 (cullin 2)
- WWP1 (WW domain containing E3 ubiquitin protein ligase 1)
- AIRE (autoimmune regulator)
- UBE2A (ubiquitin conjugating enzyme E2 A)
- UBE4A (ubiquitination factor E4A)
- UBE2U (ubiquitin conjugating enzyme E2 U)
- CUL5 (cullin 5)
- PRKN (parkin RBR E3 ubiquitin protein ligase)
- SKP2 (S-phase kinase associated protein 2)
- BIRC6 (baculoviral IAP repeat containing 6)
- DDB1 (damage specific DNA binding protein 1)
- SKP1P2 (SKP1 pseudogene 2)
- TRIM32 (tripartite motif containing 32)
- UBE2NL (ubiquitin conjugating enzyme E2 N like (gene/pseudogene))
- UBOX5 (U-box domain containing 5)
- UBE2G2 (ubiquitin conjugating enzyme E2 G2)
- BTRC (beta-transducin repeat containing E3 ubiquitin protein ligase)
- PIAS4 (protein inhibitor of activated STAT 4)
- TRIP12 (thyroid hormone receptor interactor 12)
- CBLC (Cbl proto-oncogene C)
- SOCS3 (suppressor of cytokine signaling 3)
- UBE2O (ubiquitin conjugating enzyme E2 O)
- FBXW8 (F-box and WD repeat domain containing 8)
- UBE3B (ubiquitin protein ligase E3B)
- HERC3 (HECT and RLD domain containing E3 ubiquitin protein ligase 3)
- UBE2F (ubiquitin conjugating enzyme E2 F (putative))
- DDB2 (damage specific DNA binding protein 2)
- SKP1 (S-phase kinase associated protein 1)
- TRAF6 (TNF receptor associated factor 6)
- WWP2 (WW domain containing E3 ubiquitin protein ligase 2)
- HERC1 (HECT and RLD domain containing E3 ubiquitin protein ligase family member 1)
- CBLB (Cbl proto-oncogene B)
- UBA1 (ubiquitin like modifier activating enzyme 1)
- ELOB (elongin B)
- UBR5 (ubiquitin protein ligase E3 component n-recognin 5)
- ELOC (elongin C)
- CDC26 (cell division cycle 26)
- BRCA1 (BRCA1 DNA repair associated)
- UBE2W (ubiquitin conjugating enzyme E2 W)
- UBE2C (ubiquitin conjugating enzyme E2 C)
- UBE3C (ubiquitin protein ligase E3C)
- UBE2H (ubiquitin conjugating enzyme E2 H)
- SIAH1 (siah E3 ubiquitin protein ligase 1)
- FZR1 (fizzy and cell division cycle 20 related 1)
- CDC23 (cell division cycle 23)
- TRIM37 (tripartite motif containing 37)
- PIAS3 (protein inhibitor of activated STAT 3)
- UBE2E2 (ubiquitin conjugating enzyme E2 E2)
- FBXO4 (F-box protein 4)
- SOCS1 (suppressor of cytokine signaling 1)
- XIAP (X-linked inhibitor of apoptosis)
- SMURF1 (SMAD specific E3 ubiquitin protein ligase 1)
- UBE2I (ubiquitin conjugating enzyme E2 I)
- SYVN1 (synoviolin 1)
- UBE2S (ubiquitin conjugating enzyme E2 S)
- UBE4B (ubiquitination factor E4B)
- RCHY1 (ring finger and CHY zinc finger domain containing 1)
- CUL7 (cullin 7)
- VHL (von Hippel-Lindau tumor suppressor)
- FBXW11 (F-box and WD repeat domain containing 11)
- ANAPC10 (anaphase promoting complex subunit 10)
- RHOBTB2 (Rho related BTB domain containing 2)
- CBL (Cbl proto-oncogene)
- UBE2Z (ubiquitin conjugating enzyme E2 Z)
- CDC34 (cell division cycle 34, ubiquitin conjugating enzyme)
- RBX1 (ring-box 1)
- MGRN1 (mahogunin ring finger 1)
- ITCH (itchy E3 ubiquitin protein ligase)
- KLHL13 (kelch like family member 13)
- CUL1 (cullin 1)
- UBE2D1 (ubiquitin conjugating enzyme E2 D1)
- FANCL (FA complementation group L)
- UBA7 (ubiquitin like modifier activating enzyme 7)
- FBXW7 (F-box and WD repeat domain containing 7)
- BIRC3 (baculoviral IAP repeat containing 3)
- ANAPC13 (anaphase promoting complex subunit 13)
- UBE2N (ubiquitin conjugating enzyme E2 N)
- PML (PML nuclear body scaffold)
- CUL3 (cullin 3)
- UBA3 (ubiquitin like modifier activating enzyme 3)
- UBE2L6 (ubiquitin conjugating enzyme E2 L6)

Exact source: hsa04120
